# LTF (lactotransferrin)

Organism: Homo sapiens
Source: ChEA3 tissue library, ovary
Content: genes co-expressed with the factor in samples of this tissue

Co-expressed genes (300):
ALPG, TACC1P1, RTP3, RP11-311H10.7, TMEM252, ECEL1P1, AC078899.4, IGKV2OR22-3, GS1-54N10.1, FAM166AP9, LGR5, TUBB8P5, ANO1, RPS17P17, MYCL, COL9A2, ECRG4, AC106883.1, COL9A1, CIAO2AP2, ADCYAP1R1, RP11-1267H10.4, GRB7, MLPH, CFAP47,
CDH18, CHST9, RP11-51C14.1, IGHV1-14, HLA-B, PRAMEF8, RNY4P13, AC000111.4, TWF1P1, HMGB1P29, CH17-212P11.5, TOMM22P6, NUDT3, RP11-508N22.6, CST9, HLA-C, SELENOP, CFTR, IPCEF1, PTH2R, RP11-528A10.2, PATJ, KCNJ1, SUB1, DDIT4L,
BLTP3A, C6orf58, EEA1, RP11-129G17.2, TMEM47, CTC-260E6.9, OVGP1, ERBB4, RP11-572P18.2, CCL24, HLA-G, VN1R78P, P2RX6P, RP11-526I8.2, RP11-90D4.4, DEFB1, EPHA4, FILIP1, CST8, AC000111.5, PIK3R3, IGKV2D-29, HLA-A, RP11-32A1.2, RP11-1315F8.2,
FAM107A, KAZALD1, MACROD2, RP11-255H23.2, HOOK1, PPP1R2P2, METTL24, SLPI, BTN3A1, RPL5P19, CBX3P6, COL1A1, LCOR, RP11-571E6.4, EHF, AC005086.3, CHMP1B2P, DMKN, SLC7A2, ANKRD65, PIK3CB, BTN3A3, CTB-159G17.4, PDCL2, MED6P1,
ASH1L, ZNF248, JAM2, FSTL4, CNN2P3, IDH2, XXBAC-BPG181B23.6, ZNF878, TRAK1, RP11-317B3.2, RP11-321E2.10, COBL, GALNT4, CTC-447K7.1, PGR, ZNF33A, ATP6V0CP2, RD3L, COL21A1, FAM110C, PCDH7, ZNF709, H2BC6, STXBP6, USP28,
VN1R12P, RP1-31B8.1, NDUFS1, RP11-94P11.3, HLTF, COL12A1, USP1, SLC2A12, MGAT4A, MRPS30, AC019185.3, RP11-560O20.1, WDR72, HCFC2, ZDHHC13, ITSN2, B2M, SNRK, ESR1, STAT1, ZBTB44, RLF, OR2AT2P, SLC30A1, ACADM,
SNAPC5P1, RP11-124D9.1, SNTB2, RICTOR, MAN1A1, BNIP3P16, LONRF1, BNIP3P23, EMID1, LMBRD2, UBA52P9, PCM1, ZNF292, PA2G4P3, PLEKHG1, RP11-114M1.3, RBISP2, B3GALNT1, EFCAB14, LPP, RP11-703I16.2, RP5-1050K3.3, NDUFB1, YY1AP1, LAMP2,
PDK1, ZNF354B, FPGT, GOLPH3, COL5A1, LNPEP, CH17-212P11.4, UQCRFS1, COPA, RP11-15J10.9, WFDC2, ZNF678, OR8B10P, AE000658.30, CPXM2, ZNF107, EIF4A2, TNFSF10, TRDMT1, ERAP1, UBA1, ZNF486, PRKCI, COL23A1, PPP1R2P1,
SORL1, MTND5P5, MAN1A2, GXYLT2, IRF2BP2, OR5AM1P, FAP, AQP3, ARHGEF2, THEMIS2, ATP2C1, AC092170.1, FBLN1, CTD-2566J3.2, USP11, RANBP9, MYOC, MYLIP, CEP70, TBL1XR1, MYNN, WDR48, SLC18B1, SLAIN1, ZNF680,
PAIP1, CHGA, CTSB, RP11-191A15.1, TACR1, USP54, ASAH1, C9orf72, EDNRA, MTND1P17, XRN1, ESRRG, TM2D1, AC007204.3, MSL2, C5orf34, ZNF124, TMEM167B, ZNF518A, INO80D, HOPX, THBS2, PPFIBP1, NDUFAF4P2, FZD3,
FOLH1, KIZ, EML2, RP11-1394O16.1, RPL7L1P2, MTUS1, ZNF644, RASSF9, MIER1, VTCN1, GRAMD1C, SYNE2, MTCO3P44, GUSBP1, TDRD5, RP11-14J16.1, MED12L, PMCHL2, RP11-208G20.2, ABCC11, SMARCE1P2, CTAG2, ZDHHC2, CD200, NNT,
BIRC6, ABCG1, SLC2A9, LRBA, PSMB8, OMD, STAG1, ETV6, ODCP, LIN28B, MPC1, ZBED6, ACTA2, PTP4A1P1, HLA-DRB3, CACHD1, LYZL2, RPL10P5, NANOGP2, HERPUD1, LURAP1, H2BC14, DDX6, ATP10B, MACF1
